Organism: Mus musculus
Source: miEAA, miRTarBase mature

microRNAs (6):
mmu-miR-3110-3p, mmu-miR-466f-3p, mmu-miR-466q, mmu-miR-467f, mmu-miR-669c-3p, mmu-miR-6974-3p

microRNA set: Aldh1l1
